Gene set: osteoarthritis
Species: Homo sapiens
Database: Harmonizome dataset DISEASES Text-mining Gene-Disease Association Evidence Scores
Description: A progressive, degenerative joint disease, the most common form of arthritis, especially in older persons. The disease is thought to result not from the aging process but from biochemical changes and biomechanical stresses affecting articular cartilage. In the foreign literature it is often called osteoarthrosis deformans. (Experimental Factor Ontology, EFO_0002506)
Set type: disease
Association: gene-disease associations from automated text-mining of biomedical literature
Measurement: association by text-mining

Genes (706):
ACAN, MMP13, ADAMTS5, MMP3, COMP, ADAMTS4, IL1B, MMP1, ADAMTS3, COL2A1, PTGS2, SOX9, GDF5, ASPN, TIMP1, TNF, CMC1, MATN3, COL10A1, TRIM47, FRZB, PRG4, FMOD, TGFB1, CRP,
IL1A, ASPSCR1, IGF1, COL6A4P1, IL6, MMP9, BMP2, COL9A1, BGLAP, IL1RN, COL9A2, MATN1, SP9, BGN, RUNX2, PTGES, TNFRSF11B, LCTL, CTSK, ALPL, ALPG, ALPP, CILP, MMP2, FN1,
ACRV1, COL9A3, PTGS1, BMP7, CD68, DDR2, IHH, DCN, NOTCH1, SRMS, JUN, CHI3L1, LRCH1, SMAD3, PHB2, TAC1, CALCA, SERPINA2, COG5, TIMP2, CASP3, LEP, CD44, HAPLN1, CTSS,
FGF2, COL1A1, OSM, IBSP, COL11A1, GPR22, COL11A2, MRPL49, CCL2, ADAMTS1, BMP5, LAX1, TRAPPC2, NDUFB8, SIK1, IL17A, MMP14, COL11A2P1, ACP3, NME8, XYLT1, CXCL8, MCF2L, DUS4L, PLAU,
TNFSF11, TGFB3, SPP1, KRT86, MMP8, PTHLH, NGF, CHI3L2, ADAM12, ENPP1, HAS1, ALOX5, ATP12A, ATP4A, NOS2, DIO2, MAPK8, LUM, NFKBIA, B3GAT3, ARHGDIA, IL1R1, SOX5, ANKH, JAML,
SMAD2, PTH, CTSB, CXCL12, SOD2, ADAMTS14, IL18, ICAM1, TIMP3, NPS, A1BG, CCN2, CD4, SEBOX, HTRA1, PLA2G1B, VDR, AKT1, MAPK14, IVD, TLR4, TRPV1, MARK3, TNFAIP6, PLG,
IL34, HAS2, LOX, BCKDHA, ADAMTS16, BCAP29, ESR1, SLC25A32, WNT16, SDC4, F2RL1, FOS, HGD, MSLNL, MATN4, NAMPT, TNC, COL1A2, TNFRSF1A, ANXA5, SOST, DKK1, TGFB2, GNL3, CCL8,
OLR1, RETN, VCAM1, MMP28, THY1, TLR2, IGFBP3, MMP25, CCL3, FGF18, CSF2, SOX6, ALB, CASP8, PDCD5, HMGB1, LRP5, CCN4, CSGALNACT1, VCAN, XYLT2, KRT36, ESR2, ADAMTS12, CXCL10,
CHAD, MCM8, MED12, GAPDH, PADI4, IGFBP5, BMP6, CACNA1F, SFRP1, HIF1A, AGER, BCAN, CCL20, ZNF780B, SCAF8, ZNF470, SPP2, ZNF155, CSNK1A1L, TLR3, FGF1, S100A8, IL10, MMP12, VIP,
KITLG, PTGES2, PPARG, RARRES2, CCL5, S100A12, CXCL6, APOL3, CTSD, VEGFA, IL4, AKAP8L, SF3B3, CARD17P, RPAIN, KNG1, TSKU, CLEC3B, TNFRSF1B, MIA, MMP7, CXCL5, SPCS1, LILRA5, WWP2,
HFE, TRAF6, CLCF1, MAPK3, PLOD2, SEMA3C, CD79A, WNT3A, SRY, ELANE, HCST, PTGER4, MIR146A, COL5A1, CHST11, PTGDS, THBS1, CAT, LTF, SAAL1, SP7, THUMPD1, BMP4, CALCR, STAT1,
DEAF1, IL32, ADIPOR1, SEMA3A, PARD3B, PAPSS2, MICAL3, CDH11, DOT1L, SMURF2, IL15, COL3A1, PMFBP1, IL16, ADAMTS7, CD163, C1S, PTN, HBA2, SIRT1, CILP2, SOD1, SPAM1, UNC93A, POSTN,
ADAMDEC1, LAMP3, CALM1, VWF, RHOB, INS, CHPF, CTSG, TGFBR1, FASLG, IGFBP2, DNTT, COL27A1, BSG, ADAM15, STAT3, S100A11, POMC, HSPA4, MAP2K3, SELE, PRELP, LPAR1, IL2RA, LEPR,
BAX, MGP, MRC2, TGFBR2, CCR6, CMKLR1, MMP17, PEPD, TNFRSF6B, PGRMC1, LTBP2, ITGAM, GUSB, PTH1R, OLAH, TIMP4, UGDH, GDF10, C5AR1, PRTG, SOCS3, CP, CD34, APOL2, HYAL1,
LAP3, TSPO, SENP6, SSC5D, MMP16, NCOA1, IL33, FZD5, CFI, ADIPOR2, CNMD, CHSY1, CD38, ITGAL, CD55, GPX5, TCF7L1, CYP2C9, GPX4, IRAK3, COL15A1, CYTL1, GLB1, CXCR2, AP2A2,
HMGB2, IL2, FTH1, GPX1, CXCL3, TNFSF13B, INHBA, CXCL1, LAIR2, TP53, MOAP1, CHRD, JAM3, ATF3, C1R, GPC4, THBS3, FTL, CXCL2, S100A9, RELA, MPO, CASP9, SLC14A1, HBP1,
MMP10, LOC102724852, ANGPTL4, S100A4, DLK2, ACTG1, TINAGL1, MRAP, FGF7, TGM2, IKBKE, KANK4, HBA1, RGS10, ACTB, CXCR3, RBFOX1, HPR, OLIG3, FZD2, B2M, PPA1, ACE, PDGFB, CALM3,
LTBP3, CALM2, CRCP, UXS1, TNFAIP3, WNT8A, IL23A, NCR3, CXCR1, TLR1, CFP, TF, IGF1R, TTR, WNT7B, CREM, LAIR1, SLC17A5, HIP1R, HPGD, DNAJC15, DECR1, BMPR1A, TRPV4, P2RX4,
NOG, GPC2, WDFY3, PCNA, HP, TMEM163, ADGRE5, VIPR1, CCL3L1, CFL1, ITGA10, AQP1, MAP3K5, MCRIP2, HYAL2, KLHL42, DVL2, PADI2, SERPINC1, MIR223, PARP1, EPAS1, BTNL2, SAA1, TNFSF10,
MRI1, GADD45B, SNX9, EGFL8, KIN, SLC39A8, CASC3, FILIP1, COL16A1, ABTB1, UFL1, IL22, OPTC, CD5L, HMOX1, FUT4, IL7, TARS1, CCL21, IRF1, LYZ, NFAT5, WDR20, F3, CXCL9,
UQCC1, ITGA2, CSGALNACT2, GZMA, AHSG, TNFRSF11A, LECT2, SULF1, EBF4, ACSM3, IL36R, SPARC, CCL13, GLRA3, PER2, SFRP4, ENPP3, MAZ, OPRM1, FICD, HEXD, ULK1, CCL4, EPHB4, RAMP2,
MAB21L2, PLS1, TADA1, NDUFS4, LHX2, CEBPB, WNT1, GREM2, DSG4, PCOLCE2, TBL1X, MYD88, ADAM17, SPON1, CPA6, ICAM2, ACP5, SDC2, DKK3, LILRA1, F8, TESMIN, B4GALNT3, CTSL, TSPAN9,
LEF1, DEFB4A, MUL1, MGARP, PPIA, EGR1, APEX2, DDN, GREM1, MKX, BMAL1, EFNB2, CCR5, DEFB103A, MIPOL1, USP33, OGN, CYREN, TWF1, SDC3, SMAD7, SEPTIN2, TNXB, ANKLE2, E2F2,
ARHGAP44, NPY, MXRA5, AMIGO2, IRAK1, CRLF1, HPX, ITGA5, AP3D1, TNXA, CD86, SST, NDUFS7, PLA2G4A, ETS1, PER1, ACP1, DDIT3, ITIH4, LTA, ATF2, PZP, DEFB103B, ETS2, XBP1,
ANXA2, CRTAC1, ADAM23, PRKCH, SCARB1, IFI44, SCARB2, TBL1Y, CS, OSCAR, FST, SAA4, WNT5A, PPARA, HTR3A, CCL4L1, MVD, POLR1A, IL18BP, SLC35B2, TNFRSF14, BCL9, CCL18, NCOR2, FAAH,
JAK2, DIO3, KIF12, SYK, EHF, IL7R, SQSTM1, UGT2B7, ERV3-1, AQP3, CD36, NLRP3, MYBPH, GPNMB, SLC26A2, PRDX5, SLC2A1, PDYN, WNT5B, TXN, GDF7, NID2, LGALS3, SLC25A1, CNN3,
OMD, ICAM3, KAT5, TWIST1, PLEKHG5, CHID1, NT5E, SRCAP, NGFR, CXCL16, CCDC85B, ITGA6, ID1, ETV4, BECN1, TYROBP, FSTL1, CRHR2, BMP2K, AXIN2, CD53, RAC3, CST3, MATK, CXCL13,
CFDP1, MYDGF, RAC1, CD69, S100A10, EEF1A1P6, MPIG6B, PLA2G2A, EFHD1, VASN, FLT1, SPSB1, MCAM, TNFSF18, CCL19, MARK2, CCL4L2, ITM2A, HYLS1, PRRC2A, PRKAR2B, DPP4, SERPINA1, PTH2R, MGST1,
LGALS3BP, CANT1, ANXA1, CAPZA1, AZU1, DOK4
